Organism: Homo sapiens
Source: GenCC gene-disease validity submissions

Genes (1):
- FGF9 (fibroblast growth factor 9): strong (autosomal dominant, Labcorp Genetics (formerly Invitae)) PMID:11493531 PMID:19589401; strong (autosomal dominant, G2P) PMID:19589401; strong (autosomal dominant, PanelApp Australia) PMID:19219044 PMID:19589401

Disease: multiple synostoses syndrome 3
Identifier: MONDO:0013064
